# ELK1 (mouse)

Organism: Mus musculus
Source: Enrichr library TRANSFAC and JASPAR PWMs
Set type: genes with a predicted binding motif of a transcription factor near the promoter
Resource: http://jaspar.genereg.net/html/DOWNLOAD/

Genes (1726):
Septin1, Septin11, 1110032F04Rik, 1700008O03Rik, 1700011L22Rik, 1700018B08Rik, 1700028K03Rik, 1700029F12Rik, 1700034J05Rik, 1810010H24Rik, 2200002D01Rik, 2410004B18Rik, 2610528J11Rik, 2810408M09RIK, 3110009E18Rik, 4833439L19Rik, 4933412E24Rik, 4933427D14Rik, 6430550D23Rik, 6430571L13Rik, 6820408C15Rik, Marchf8, a, A430005L14Rik, A930018P22Rik,
Aar2, Aasdh, Abca14, Abca2, Abcb8, Abcc12, Abcc4, Dcc, Abcc6, Abcd4, Abcg5, Abhd18, Ablim3, Abra, Acaa1b, Acadsb, Acadvl, Acap1, Acap2, Acin1, Aco2, Acot13, Acot7, Acsl3, Acsl6, Actc1,
Actg1, Actn4, Actr1a, Actr3b, Actr8, Acvrl1, Adam11, Adam18, Adam19, Adam3, Adamts13, Adamts18, Adamtsl5, Adck1, Adcy3, Adcy7, Add2, Adm2, Adora1, Adprh, ADSS, Aga, Aggf1, Ago1, Agpat1,
Agpat5, Ahi1, AI846148, Aifm3, Aim2, Airim, Ak1, Akap19, Akip1, Akr1a1, Aldh1b1, Aldh3b1, Aldh7a1, Aldh8a1, Aldh9a1, Aldoa, Alg12, Alkbh1, Alpl, Alx4, Ambp, Amdhd1, Amigo1, Amigo3, Anapc4,
Ang2, Ank2, Ankrd13c, Ankrd22, Ankrd24, Ankrd34a, Anks1, Anks1b, Anks3, Ano2, Ano6, Anxa11, Aoc1l1, Aoc1l2, Ap2a1, Ap2b1, Ap2s1, Ap3d1, Apc, Apol7a, Apol7b, Aptx, Aqp12, Arf1, Arfgap1,
Arfip1, Arfrp1, Arglu1, Arhgap21, Arhgap22, Arhgap25, Arhgap36, Arhgap4, Arih2, Arl14, Arl4a, Arl4d, Arl6ip4, Arln, Armc10, Armc2, Armc5, Arpc5, Arpp21, Arrdc5, Dok1, Arv1, Asb1, Asb17, Ascl3,
Ash2l, Asic4, Aspm, Asz1, Atf7ip2, Atg16l1, Atg4c, Atic, Atmin, Atoh1, Atoh8, Atosb, Atp13a1, Atp1b3, Atp2a1, Atp2a3, Atp2b3, Atp5me, Atp5mg, Atp5pd, Atp6v0d1, Atp6v1b1, Atp6v1g1, Atp6v1g3, Atpaf1,
Atxn2l, AU018091, AW555464, Azgp1, B3galnt2, B3galt1, B3galt6, B3gnt8, B4galnt3, Babam2, Bag3, Bag4, Baiap3, Bak1, Bank1, Barhl2, Batf, Bbln, BC004004, BC017612, BC022687, BC030307, BC067068, BC088983, Bcl7b,
Bco1, Bdkrb2, Bdp1, Begain, Bfar, Bhlhe23, Bicc1, Bicd1, Blzf1, Bmp10, Bms1, Bnip3l, Boc, Bop1, Bptf, Brd4, Bricd5, Brme1, Brms1, Bsx, Btaf1, Btbd7, C4a, C4b, C87436,
Cacfd1, Cacna1i, Cacng5, Calcoco1, Calml4, Camkk2, Camp, Cant1, Capn1, Capn2, Caprin1, Casp8ap2, Cast, Cbarp, Cbl, Cbln1, Cbln4, Cbr3, Cc2d1a, Ccdc12, Ccdc121, Ccdc121rt3, Ccdc125, Ccdc138, Ccdc159,
Ccdc34, Ccdc51, Ccdc59, Ccdc69, Ccdc71, Ccdc71l, Ccnc, Ccne1, Ccnf, Ccnj, Ccnl2, Ccpg1, Cct2, Cd300lb, Cd5, Cd68, Cdc14b, Cdc16, Cdc23, Cdc42bpa, Cdca3, Cdhr4, Cdip1, Cdk13, Cdkn2a,
Cdyl2, Celf1, Cenph, Cenpk, Cenpl, Cenpo, Cep131, Cep162, Cep20, Cep55, Cetn2, Cfap298, Chchd1, Chka, Chkb, Chl1, Chmp1a, Chordc1, Chpf2, Chrna4, Chst10, Chst8, Chuk, Ciao2a, Cilk1,
Cimap1a, Cimap1b, Cimip2b, Cinp, Cipc, Cirsr, Cish, CK137956, Ckb, Clasp1, Clca1, Clcnkb, Cldn3, Clec18a, Clec4b1, Clec9a, Cluh, Clybl, Cnbd2, Cnnm1, Cnpy2, Cntn4, Coa5, Coa6, Cobll1,
Cog2, Cog3, Cog8, Col1a1, Col22a1, Col27a1, Colgalt1, Comt, Cope, Cops5, Cops7a, Coq10b, Corin, Cotl1, Cox18, Cox20, Cox6a1, Cox7a2, Cox8a, Coxfa4, Cp, Cpa1, Cplane2, Cpsf6, Cpt2,
Crat, Creb3, Crebrf, Creld2, Crhr1, Crip1, Crip3, Cript, Crocc, Crx, Crybb2, Crygs, Crym, Cs, Csde1, Csnk2a1, Cspp1, Cstpp1, Ctdp1, Ctla2a, Ctnna2, Ctnna3, Ctnnbl1, Ctxn2, Cuedc1,
Cul7, Cxadr, Cxcl10, Cxxc5, Cyb561a3, Cyb5r4, Cyp2d12, Cyp39a1, Cyp4f16, Cyria, Cyth2, D16Ertd472e, D5Ertd579e, Dalrd3, Dbi, Dbnl, Dbp, Dcaf6, Dclk1, Dcp1a, Dcun1d2, Dcun1d4, Ddhd1, Ddi2, Ddx1,
Ddx10, Ddx25, Ddx43, Ddx49, Defb43, Dele1, Dennd10, Dennd2d, Derl1, Derl3, Det1, Dgcr6, Dgki, Dhfr, Dhodh, Dhps, Dhrs1, Dhrs7, Dhtkd1, Hrh2, Dhx34, Dhx36, Dido1, Dip2b, Dis3,
Dkk1, Dap3, Dlgap5, Dll3, Dlx4, Dmkn, Dmrt2, Dmrtb1, Dmrtc1c1, Dnah1, Dnah10, Dnaja1, Dnajb11, Dnajc11, Dnajc5, Dnajc5b, Dnlz, Dnm1l, Dnttip1, Dock5, Dok2, Dolk, Dot1l, Dph5, Dpm2,
Dpy19l1, Drp2, Dr1, Drap1, Drc5, Drosha, Dscc1, Dsg1a, Dsg1c, Dsg2, Dthd1, Dtx2, Dus1l, Dus3l, Dusp15, Dvl3, Dxo, Dynlt2a2, Dynlt2a3, Dynlt3, E2f2, E2f7, Eaf1, Edf1, Eea1,
Eef1akmt1, Eef1akmt2, Eef2kmt, Eeig2, Efcab11, Egln1, Egr1, Ehbp1l1, Ehmt1, Ehmt2, Eif3c, Eif3e, Eif6, Elovl4, Elp2, Emb, Emc6, Emc9, Eme2, Eml3, Endov, Entpd3, Epb41l1, Epb41l2, Epn3,
Erc1, Erc2, Ercc3, Ercc6, Ercc6l2, Ergic3, Erich2, Ermard, Ermardl1, Ermardl2, Espn, Etf1, Etfrf1, EU599041, Exo5, Exoc1, Exosc10, Exosc4, Ezh2, F10, F5, Fabp4, Fabp5, Fam120b, Fam151b,
Fam162a, Fam170a, Fam171a2, Fam177a, Fam177a2, Fam20a, Fam217a, Fam229b, Fam234b, Fam47e, Fam76b, Fastk, Fbl, Fbxl13, Fbxo10, Fbxo16, Fbxo2, Fbxo25, Fbxo44, Fbxo8, Fbxw20, Fdxr, Fem1a, Fem1al, Fezf1,
Fgf16, Fgf4, Fgf6, Fgfr1, Fgfr4, Fgfrl1, Fggy, Fignl1, Fis1, Fitm2, Fkrp, Fktn, Fmc1, Fndc3b, Foxj1, Foxl3, Foxred1, Frmd4a, Fscn2, Fsip2l, Fv1, Fxyd2, Fzd10, G6pc1, Gabarapl2,
Gabbr2, Gabre, Gadd45b, Galnt18, Galnt6, Galr1, Ganab, Gatm, Gba2, Gdpd5, Gemin8, Gen1, Gfra1, Gga1, Ggact, Ggnbp1, Ghsr, Gimap8, Gin1, Git1, Glmn, Gm10406, Gm128, Gm15114, Gm266,
Gm2897, Gm3696, Gm3985, Gm826, Gm9104, Gmeb2, Gml, Gml2, Gmpr2, Gnao1, Gnas, Gng7, Gnl3l, Gnpat, Gnptab, Golga2, Gopc, Gpatch1, Gpbp1l1, Gpc2, Gpc3, Gpi1, Gpr107, Gpr139, Gpr33,
Gpr6, Gpr68, Gprasp1, Grid2, Grik1, Grik2, Grk1, Grm2, Grtp1, Gstt1, Gsx1, Gsx2, Gtf2a1, Gtf2a2, Gtf2e2, Gtf2ird2, Gtpbp6, Gtse1, Gtsf1l, Gucy2c, Gzf1, H1f4, H2-T13, H2-T22, Hand1,
Haspin, Haus2, Haus5, Haus8, Hc, Hcfc1, Hcn2, Hcrtr1, Hdhd2, Hemgn, Hemk1, Herc6, Heyl, Hhip, Hif1an, Hipk3, Hira, Hmbox1, Hmga2, Hmgcs1, Hmgxb3, Hnf4g, Hnrnpa3, Hnrnpd, Hnrnpdl,
Hopx, Hormad1, Hoxa10, Hoxa11, Hoxb5, Hoxc6, Hps3, Hr, Hsf3, Hsp90b1, Hspa4, Hspa8, Hspbap1, Htr1a, Htr1d, Huwe1, Hyal4, Hypk, Ica1l, Ifna16, Ift43, Ift46, Ift88, Igfbp1, Igfbp3,
Igflr1, Igsf3, Ikbip, Ikzf5, Il12rb1, Il13ra2, Il17c, Il17ra, Il34, Ilk, Incenp, Ing1, Inpp5d, Insig1, Insyn2a, Ints2, Ip6k2, Ipo13, Ipo7, Ipo8, Irf9, Islr2, Ism1, Isx, Itga8,
Itgae, Bri3, Itpa, Itprid1, Itprid2, Itpripl1, Ivl, Ivns1abp, Izumo1, Jag2, Jak2, Josd2, Jph4, Kank1, Kank4, Kat2b, Kat8, Kcmf1, Kcnd3, Kcng1, Kcnip2, Kcnip4, Kcnj5, Kcnmb4, Kcnt1,
Kcnt2, Kcnv1, Kctd17, Kctd5, Kdg4, Kdm5a, Kdm7a, Keap1, Khnyn, Khsrp, Kif3c, Kifc3, Klhl17, Klhl21, Klhl22, Klhl3, Klk10, Klk11, Klrb1b, Klrc1, Klrg1, Kri1, Krt40, Krt71, Krt8,
Krtap13, Krtap13-21, Krtap9-20, Krtdap, Lactb, Large2, Larp1b, Las1l, Nrl, Ldha, Ldlrad3, Lekr1, Lemd1, Leng1, Lep, Leprot, Letm2, Lgals8, Lgmn, Lifr, Lig1, Lim2, Limd2, Tgs1, Lman2,
Lmbrd2, Lmo7, Lnpep, Lnx1, LOC100502831, LOC100504710, Lonp2, Lpcat2, Lpp, Lrp1, Lrpprc, Lrrc24, Lrrc57, Lrrc8e, Lrrcc1, Lrrtm1, Lsg1, Lsm1, Ltbp4, Ltc4s, Ltv1, Ly6e, Lyl1, Lypd6, Lyzl6,
Lztr1, Lzts2, Macf1, Macroh2a2, Maf1, Magt1, Mak16, Man2c1, Manf, Map1lc3b, Map1s, Map3k5, Mapk1, Mapk8ip3, Mapre2, Marf1, Mark2, Mark3, Mast3, Mastl, Mat2b, Mbd5, Mbtps1, Mcm3, Mcm3ap,
Mcm6, Mcm7, Mcm8, Mcpt8, Mcrip2, Mcrs1, Mcu, Mdc1, Mdfic, Mdfic2, Mdga1, Mdm2, Mecr, Med10, Med12, Med14, Med19, Mefv, Meikin, Meis1, Meltf, Mettl17, Mettl6, Mfsd8, Mgst2,
Mia2, Mib2, Mical1, Micall2, Micos10, Mid1ip1, Mideas, Mief2, Mims1, Mindy3, Mkrn3, Mks1, Atr, Mon1b, Morn1, Mospd1, Mov10, Mphosph10, Mphosph9, Mpp3, Mpst, Mpzl3, Mroh1, Mroh8, Mrpl20,
Mrpl22, Mrpl36, Mrpl40, Mrpl55, Mrps18b, Mrps23, Mrps31, Mrtfb, Msh3, Mt2, Mtarc2, Mtcl3, Mtf1, Mtg1, Mtif2, Mtif3, Mtmr1, Mtr, Mtrf1l, Mtrfr, Mtss1, Mturn, Mtx2, Mtx3, Mus81,
Mutyh, Mycbpap, Myh7, Myl3, Mylip, Mylk, Mymk, Nmi, Myo5c, Myo9b, Myoc, N4bp2, Naa11, Naa25, Naa30, Naa38, Naaa, Nacc1, Naglu, Nanos2, Napsa, Nat8, Nat9, Naxd, Ncan,
Ncapg, Ncaph2, Nceh1, Nckap1, Ncor1, Ndst3, Ndufa6, Ndufa9, Ndufaf6, Ndufaf8, Ndufs6, Nedd1, Nedd8, Nefh, Nefm, Neil2, Net1, Neurod2, Nfe2l1, Nfia, Nfil3, Ngrn, Nhs, Nip7, Nipal4,
Nkiras1, Nktr, Nkx2-3, Nlrp1b, Nlrp3, Nme3, Nme7, Nmt1, Nop9, Npat, Nptx2, Nptxr, Nqo1, Nqo2, Nr1h4, Nr4a1, Nr5a2, Nrbp1, Nrip1, Nrip3, Nsd3, Nsmce1, Nsun6, Nthl1, Ntng2,
Nudt12, Nudt17, Nudt19, Nudt8, Nup155, Nup58, Nxph2, Nxph3, Odad3, Olfm1, Ooep, Opa3, Optc, Or10q3, Or11g2, Or14j10, Or1ad8, Or1o11, Or2h1, Or2n1c, Or2w25, Or4f15, Or51e1, Or5b116, Or6ae1,
Or6c203, Or6c204, Or8b49, Orc1, Orc3, Orc6, Osbpl9, Oscp1, Oser1, Osgep, Ostm1, Otos, P2ry10b, Pa2g4, Pabpc1, Pabpc1l, Pabpc4, Pacrg, Pafah1b2, Paip1, Pak4, Pak6, Panx1, Papola, Papss2,
Parvb, Parvg, Patj, Paxip1, Pcdh10, Pcdhb19, Pcdhga1, Pcid2, Pcmt1, Pcnx3, Pcnx4, Pcolce, Pcx, Pdcd2, Pdcd7, Pdcl3, Pde10a, Pde6c, Pdgfc, Pdlim4, Pdss1, Per1, Pex16, Pex26, Pex6,
Pf4, Pfdn1, Pfkm, Pgam5, Pgbd1, Pgc, Pigf, Pgm3, Pgrmc2, Phactr2, Phax, Phb1, Phf5a, Phgdh, Pianp, Pibf1, Pick1, Pidd1, Pigb, Pigc, Pigl, Pigv, Pigw, Pik3r2, Pip4p1,
Pitx2, Pkig, Pkn1, Pkn3, Pknox2, Pla1a, Pla2g15, Pla2g4f, Plce1, Pld3, Plec, Plekhg2, Plekhg4, Plekhg5, Plekhn1, Plekho2, Plscr4, Plvap, Pmepa1, Pmm1, Pnrc2, Podn, Pogk, Pole2, Polq,
Polr2b, Polr2d, Polr2f, Polr2l, Polr2m, Polr3a, Polrmt, Pomk, Pop7, Popdc2, Pou2af3, Pou2f2, Ppan, Ppcs, Ppp1r10, Ppp1r12a, Ppp1r12b, Ppp1r26, Ppp1r27, Ppp1r3b, Ppp1r3d, Ppp1r9b, Ppp2r1b, Ppp2r3a, Ppp2r5e,
Ppp4r4, Pqbp1, Pramel1, Pramel15, Pramel48, Prdm13, Prdm14, Prdm8, Prdx5, Prelid1, Prex1, Prickle2, Prickle3, Prkn, Prlh, Prlhr, Prmt2, Prmt6, Proc, Prodh, Prom2, Proser1, Prpf18, Prpf31, Prpf38a,
Prpf4b, Prps1l3, Prr23a1, Prss1l, Prss30, Prss48, Prtn3, Psenen, Psmc3ip, Psmc6, Psmd13, Psmd3, Psmd9, Psme3ip1, Ptar1, Ptger1, Pth1r, Pthlh, Ptpn23, Ptprj, Ptprr, Ptprs, Pts, Puf60, Pum1,
Purb, Pxn, Qng1, R3hdm2, Rab11b, Rab11fip1, Rab19, Rab24, Rab39a, Rab40c, Rab5if, Rabep2, Rabl3, Rabl6, Rac2, Rac3, Rad21l, Rad51ap1, Rad52, Ralgapb, Ralgps2, Rangap1, Rap1gap, Rapgef2, Rara,
Rars1, Rasl10b, Rassf7, Rbck1, Rbm12b1, Rbm12b2, Rbm22, Rbm26, Rbm3, Rbm34, Rbm44, Rbm45, Rbm47, Rbmxl2, Rbpms, Rbsn, Rc3h2, Rd3, Rdh8, Rela, Rex1bd, Rexo1, Rfc3, Rfc5, Rgp1,
Rgs3, Rgs7, Rhbdd2, Rhbdd3, Rhox12, Rimklb, Rims3, Rint1, Rmnd5b, Rnaseh2b, Rnf122, Rnf126, Zfp36, Rnf186, Rnft1, Rnmt, Rnpc3, Rnpep, Ropn1, Rpa3, Rpe, Rpf2, Rpgr, Rpl11, Rpl14,
Rpl4, Rpn2, Rpp25, Rps14, Rps23, Rps23-ps1, Rps6ka2, Rragd, Rreb1, Rrp12, Rrp1b, Rrp36, Rrp8, Rsbn1, Rsl1, Rspry1, Rtn4rl1, Rtp2, Runx1, Rusc2, Rwdd2a, Rwdd2b, Rxrg, Ryr1, S100pbp,
Safb, Sall3, Samd14, Samd4, Samhd1, Sap30l, Sars1, Sav1, Saxo6, Sbno1, Scarf1, Scarf2, Scart2, Scoc, Scrib, Scrn3, Scrt1, Sebox, Sec23a, Sec24c, Secisbp2, Seh1l, Sema3b, Sema4d, Senp1,
Serf2, Sergef, Sertad1, Sestd1, Setd5, Sf3a1, Sf3b4, Sfrp1, Sftpd, Sfxn1, Sfxn4, Sgf29, Sgk3, Sgpp2, She, Shf, Shisa2, Shmt1, Shprh, Siah1b, Sidt1, Sidt2, Sik2, Sik3, SIP1,
Sipa1, Sipa1l2, Sirt3, Sirt6, Sirt7, Slamf6, Slc15a4, Slc16a13, Slc17a4, Slc19a1, Slc22a23, Slc23a2, Slc25a21, Slc25a25, Slc25a3, Slc25a31, Slc25a4, Slc26a10, Slc26a7, Slc35b3, Slc35h1, Slc36a1, Slc37a3, Slc38a10, Slc38a12,
Slc39a3, Slc47a1, Slc61a1, Slc67a2, Slc6a8, Slc7a10, Slc8b1, Slc9b1, Slf1, Slirp, Smap2, Smc6, Smcp, Smg9, Smim20, Smndc1, Smok2b, Smox, Smpdl3b, Smyd2, Snai1, Snrpa, Snrpc, Snrpe, Snta1,
Snx1, Snx19, Snx29, Soat1, Socs2, Socs6, Sod2, Sohlh1, Sorl1, Sost, Sox21, Sox6, Sp110, Sp4, Spart, Spast, Spata17, Spata32, Speg, Spin2c, Spin2d, Spink13, Spp2, Spring1, Sprtn,
Spsb3, Sptbn4, Sptlc1, Sptssb, Srf, Srpra, Srsf5, Srsf9, Ss18l2, Ssbp1, Ssh2, Ssxb2, St3gal1, Stambp, Stbd1, Stc2, Stfa2l1, Stk11ip, Stk24, Stk31, Stk4, Stk40, Stoml1, Stox2, STRA13,
Stx12, Stx3, Stx4a, Sugct, Sult4a1, Sult6b1, Sun5, Surf6, Svop, Svs4, Swi5, Sybu, Sypl2, Syt5, Sytl3, Taf11, Taf12, Tal2, Tarbp1, Tas2r118, Tas2r138, Tatdn2, Tbc1d12, Tbc1d13, Tbc1d2,
Tbc1d24, Tbc1d7, Tbccd1, Tbcel, Tbrg4, Tbx2, Tbx6, Tcaf2, Tcf3, TCTE3, Tctn2, Tdp1, Tecpr1, Tecpr2, Tecr, Tecta, Tectb, Tent5a, Terf2, Tex10, Tex52, Tfeb, Tgfbi, Tgm2, Thoc1,
Thoc2, Thoc3, Thtpa, Thumpd3, Tigar, Timm17b, Timmdc1, Timp2, Tinagl1, Tirap, Tjap1, Tjp2, Tjp3, Tm6sf1, Tm7sf2, Tma7, Tmbim6, Tmc5, Tmc8, Tmcc3, Tmem106c, Tmem11, Tmem125, Tmem131l, Tmem138,
Tmem160, Tmem18, Tmem216, Tmem223, Tmem230, Tmem235, Tmem236, Tmem239, Tmem273, Tmem41b, Tmem62, Tmem65, Tmem68, Tmod1, Tmprss3, Tmprss6, Tmt1b, Tnfaip8l1, Tnfrsf19, Tnfsf13b, Tnfsf15, Tnk2, Togaram1, Tomm22, Tonsl,
Topbp1, Tpbg, Tppp3, Tpx2, Traf1, Traf4, Trappc6a, Trcg1, Trim14, Trim25, Trim39, Trim41, Trim63, Trip13, Trmt1, Trmt112, Trmt6, Trp53i11, Trp53rkb, Trpc1, Trpd52l3, Trub1, Tsc2, Tshr, Tsku,
Tsn, Tsnax, Tspan32, Tspan4, Tssc4, Tssk6, Tst, Tstd2, Ttc13, Ttc14, Ttc23, Ttc32, Ttc9c, Ttll3, Ttyh3, Tub, Tubal3, Tubb4b, Tut7, Txndc17, Txnip, Txnl1, Txnrd1, Uba2, Uba5,
Ube2dnl2, Ube2i, Ube2q1, Ube2v1, Ube2v2, Ubl4a, Ubl7, Ubxn8, Uckl1, Ufl1, Uhrf2, Ulk3, Unc119, Unc5a, Upf2, Upp1, Uqcc1, Urm1, Usp19, Usp44, Usp5, Usp6nl, Utp6, Utrn, Vamp4,
Vash2, Vdac1, Vmn1r194, Vmn2r65, Vmn2r81, Vps26b, Vps41, Blm, Vps52, Vstm2l, Vta1, Vwc2l, Washc2, Wasl, Wbp1l, Wdfy4, Wdpcp, Wdr11, Wdr31, Wdr36, Wdr41, Wdr45b, Wdr55, Wdr95, Wfdc12,
Wfdc2, Whamm, Whr1, Whrn, Wipf3, Wnk1, Wwp2, X99384, Xaf1, Xkr5, Xkr8, Xlr5a, Xlr5b, Xpnpep1, Xrn1, Yipf1, Yipf5, Yipf6, Ywhab, Ywhaz, Zbed3, Zbtb2, Zbtb37, Zbtb4, Zbtb41,
Zbtb7c, Zbtb9, Zc3h14, Zc3h15, Zc3h3, Zcchc9, Zdhhc25, Zfand5, Zfat, Zfp119a, Zfp119b, Zfp128, Zfp28, Zfp324, Zfp36l2, Zfp384, Zfp39, Zfp410, Zfp449, Zfp46, Zfp513, Zfp518a, Zfp605, Zfp646, Zfp668,
Zfp688, Zfp69, Zfp707, Zfp710, Zfp74, Zfp810, Zfp825, Zfp869, Zfp879, Zfp959, Zfp976, Zfp984, Zfta, Zgpat, Zkscan1, Zkscan6, Zmynd12, Znhit6, Zpr1, Zranb3, Zscan12, Zscan21, Zswim3, Zswim4, Zwilch
